Disease: cataract 31 multiple types
Species: Saccharomyces cerevisiae S288C
Database: Alliance of Genome Resources disease annotations
Description: A cataract that has material basis in heterozygous mutation in the CHMP4B gene on chromosome 20q11.
Identifier: DOID:0110265
Synonyms: CHMP4B-RELATED DISORDER; CPP3; CTPP3; CTRCT31; posterior polar cataract 3
Parent terms: is a autosomal dominant disease; is a cataract
Evidence codes: IEA electronic annotation

Associated genes (1):
- SNF7 (ESCRT-III subunit protein SNF7): implicated via orthology, IEA based on CHMP4B (Hsa)
